Gene list: divalent inorganic cation transmembrane transporter activity (GO:0072509)
Species: Danio rerio
Database: FishEnrichr library GO Molecular Function 2018
Set type: genes annotated to a Gene Ontology molecular function

Genes (22):
- slc39a4 (solute carrier family 39 member 4)
- slc39a1 (solute carrier family 39 member 1)
- slc30a2 (solute carrier family 30 member 2)
- slc39a3 (solute carrier family 39 member 3)
- slc39a5 (solute carrier family 39 member 5)
- slc30a4 (solute carrier family 30 member 4)
- slc30a8 (solute carrier family 30 member 8)
- slc30a9 (solute carrier family 30 member 9)
- slc39a14 (solute carrier family 39 member 14)
- slc39a10 (solute carrier family 39 member 10)
- mmgt1 (membrane magnesium transporter 1)
- slc30a5 (solute carrier family 30 member 5)
- slc39a7 (solute carrier family 39 member 7)
- slc39a13 (solute carrier family 39 member 13)
- slc39a9 (solute carrier family 39 member 9)
- slc30a7 (solute carrier family 30 member 7)
- slc30a6 (solute carrier family 30 member 6)
- mrs2 (magnesium transporter MRS2)
- slc39a11 (solute carrier family 39, member 11)
- slc39a8 (solute carrier family 39 member 8)
- slc30a1a (solute carrier family 30 member 1a)
- slc39a6 (solute carrier family 39 member 6)
